cardiac left ventricle morphogenesis
Homo sapiens, Gene Ontology annotations

The process in which the left cardiac ventricle is generated and organized.

Identifier: GO:0003214
Parent terms: is a cardiac ventricle morphogenesis
Child terms with annotated genes: cardiac left ventricle formation (2); left ventricular cardiac muscle tissue morphogenesis (3)
Aspect: biological process
Evidence codes: IEA electronic annotation; IMP mutant phenotype; ISS sequence or structural similarity

Genes annotated directly (5):
- CPE (carboxypeptidase E): involved in, IMP PMID:19593212
- NPY5R (neuropeptide Y receptor Y5): involved in, IMP PMID:19593212
- NPY2R (neuropeptide Y receptor Y2): involved in, IMP PMID:19593212
- SFRP2 (secreted frizzled related protein 2): involved in, IMP PMID:19593212
- FOXF1 (forkhead box F1): involved in, IMP PMID:19500772

Genes annotated directly: involved in, ISS; IEA (5):
HEY2, TGFBR2, RBPJ, GSK3A, NOTCH1

Further genes annotated to more specific terms (5):
EDNRA, HAND1, RYR2, SMAD4, TBX5
